aconitate hydratase activity
Mus musculus, Gene Ontology annotations

Catalysis of the reaction: citrate = isocitrate. The reaction occurs in two steps: (1) citrate = cis-aconitate + H2O, (2) cis-aconitate + H2O = isocitrate. This reaction is the interconversion of citrate and isocitrate via the labile, enzyme-bound intermediate cis-aconitate. Water is removed from one part of the citrate molecule and added back to a different atom to form isocitrate.

Identifier: GO:0003994
Synonyms: aconitase activity
Parent terms: is a hydro-lyase activity
Aspect: molecular function
Evidence codes: IBA biological aspect of ancestor; IDA direct assay; IEA electronic annotation; ISO sequence orthology; ISS sequence or structural similarity

Genes annotated directly (3):
- Aco2 (aconitase 2, mitochondrial): enables, IDA PMID:15317809; IDA PMID:17322295; IDA (part of tricarboxylic acid cycle; occurs in mitochondrial matrix) PMID:32212192; IEA; 2 more
- Aco1 (aconitase 1): enables, IDA (occurs in liver) PMID:14726953; IDA (occurs in metanephros) PMID:14726953; IDA (occurs in brown fat) PMID:14726953; IDA (occurs in fibroblast) PMID:15604406; 5 more
- Ireb2 (iron responsive element binding protein 2): enables, IBA
